chemical compound accumulation: decreased (UDP-sugar)
Candida albicans SC5314, Candida Genome Database phenotype annotations

Parent terms: is a chemical compound accumulation: decreased

Genes whose perturbation gives this phenotype (1):
- URA3 (orotidine-5'-phosphate decarboxylase): null, homozygous diploid, classical genetics PMID:39115319
